# Juvenile gastrointestinal polyposis

Organism: Homo sapiens
Source: Human Phenotype Ontology gene annotations

The presence of multiple juvenile polyps in the stomach and intestine. The term juvenile polyps refer to a special histopathology and not the age of onset as the polyp might be diagnosed at all ages. The juvenile polyp has a spherical appearance and is microscopically characterized by overgrowth of an oedematous lamina propria with inflammatory cells and cystic glands. Juvenile polyps are a specific type of hamartomatous polyps.

Genes with this phenotype in their diseases (2):
- MSH3 (mutS homolog 3): MSH3-related polyposis (ORPHA:480536, very frequent)
- SMAD4 (SMAD family member 4): juvenile polyposis/hereditary hemorrhagic telangiectasia syndrome (OMIM:175050, 2/2)

Identifier: HP:0004784
Synonyms: Juvenile GI polyposis
Parent terms: is a Hamartomatous polyposis
